Organism: Mus musculus
Source: Rat Genome Database disease ontology annotations
Evidence codes: IAGP association of genotype and phenotype; ISO sequence orthology

Genes annotated directly (1):
- Kbtbd13 (kelch repeat and BTB (POZ) domain containing 13): IAGP from MouseDO; ISO from CTD; ISO from OMIM; 1 more

Disease: nemaline myopathy 6
A nemaline myopathy characterized by autosomal dominant inheritance of childhood onset of slowly progressive proximal muscle weakness, exercise intolerance, and slow movements with stiff muscles that has material basis in heterozygous mutation in the KBTBD13 gene on chromosome 15q22.
Identifier: DOID:0110935
Synonyms: NEM6; nemaline myopathy 6, autosomal dominant
Parent terms: is a autosomal dominant disease; is a nemaline myopathy
